# Premature Birth

Organism: Homo sapiens
Source: Enrichr library DisGeNET
Set type: genes associated with a disease
Resource: https://www.disgenet.org

Genes (118):
- TSHR (thyroid stimulating hormone receptor)
- HOXD13 (homeobox D13)
- PTGS2 (prostaglandin-endoperoxide synthase 2)
- CRKL (CRK like proto-oncogene, adaptor protein)
- TP53RK (TP53 regulating kinase)
- CXCL5 (C-X-C motif chemokine ligand 5)
- KCNJ1 (potassium inwardly rectifying channel subfamily J member 1)
- GBA1 (glucosylceramidase beta 1)
- CYP11A1 (cytochrome P450 family 11 subfamily A member 1)
- TLR4 (toll like receptor 4)
- PPARG (peroxisome proliferator activated receptor gamma)
- ESCO2 (establishment of sister chromatid cohesion N-acetyltransferase 2)
- CFB (complement factor B)
- MAP2K1 (mitogen-activated protein kinase kinase 1)
- CLCNKB (chloride voltage-gated channel Kb)
- LMOD3 (leiomodin 3)
- PTH1R (parathyroid hormone 1 receptor)
- SLC23A2 (solute carrier family 23 member 2)
- SLC27A4 (solute carrier family 27 member 4)
- GDF15 (growth differentiation factor 15)
- PEX26 (peroxisomal biogenesis factor 26)
- ADAMTS2 (ADAM metallopeptidase with thrombospondin type 1 motif 2)
- COL1A1 (collagen type I alpha 1 chain)
- SARS2 (seryl-tRNA synthetase 2, mitochondrial)
- PEX2 (peroxisomal biogenesis factor 2)
- IL1B (interleukin 1 beta)
- LTA (lymphotoxin alpha)
- RPS19 (ribosomal protein S19)
- PEX5 (peroxisomal biogenesis factor 5)
- FZD4 (frizzled class receptor 4)
- DHCR7 (7-dehydrocholesterol reductase)
- SLC26A3 (solute carrier family 26 member 3)
- IL1A (interleukin 1 alpha)
- KRAS (KRas proto-oncogene, GTPase)
- SLC23A1 (solute carrier family 23 member 1)
- PEX19 (peroxisomal biogenesis factor 19)
- RNU4ATAC (RNA, U4atac small nuclear)
- SHH (sonic hedgehog signaling molecule)
- PEX12 (peroxisomal biogenesis factor 12)
- LTF (lactotransferrin)
- IL1RN (interleukin 1 receptor antagonist)
- IL13 (interleukin 13)
- NR3C1 (nuclear receptor subfamily 3 group C member 1)
- VEGFA (vascular endothelial growth factor A)
- RLN1 (relaxin 1)
- COL5A1 (collagen type V alpha 1 chain)
- DOK7 (docking protein 7)
- MMP9 (matrix metallopeptidase 9)
- OSGEP (O-sialoglycoprotein endopeptidase)
- MBL2 (mannose binding lectin 2)
- COL11A1 (collagen type XI alpha 1 chain)
- FIG4 (FIG4 phosphoinositide 5-phosphatase)
- MUSK (muscle associated receptor tyrosine kinase)
- SMC3 (structural maintenance of chromosomes 3)
- TMEM70 (transmembrane protein 70)
- FBN1 (fibrillin 1)
- HRAS (HRas proto-oncogene, GTPase)
- HDAC8 (histone deacetylase 8)
- PEX16 (peroxisomal biogenesis factor 16)
- PEX14 (peroxisomal biogenesis factor 14)
- EDN1 (endothelin 1)
- TNF (tumor necrosis factor)
- EEFSEC (eukaryotic elongation factor, selenocysteine-tRNA specific)
- SLC12A1 (solute carrier family 12 member 1)
- HYLS1 (HYLS1 centriolar and ciliogenesis associated)
- FLVCR2 (FLVCR choline and putative heme transporter 2)
- LRP5 (LDL receptor related protein 5)
- TGFB1 (transforming growth factor beta 1)
- AIMP1 (aminoacyl tRNA synthetase complex interacting multifunctional protein 1)
- SLC17A5 (solute carrier family 17 member 5)
- FLNB (filamin B)
- MAPK1 (mitogen-activated protein kinase 1)
- ABCA12 (ATP binding cassette subfamily A member 12)
- NUP107 (nucleoporin 107)
- WDR73 (WD repeat domain 73)
- COL24A1 (collagen type XXIV alpha 1 chain)
- KMT2A (lysine methyltransferase 2A)
- LAGE3 (L antigen family member 3)
- NIPBL (NIPBL cohesin loading factor)
- PEX11B (peroxisomal biogenesis factor 11 beta)
- MAP2K2 (mitogen-activated protein kinase kinase 2)
- PEX6 (peroxisomal biogenesis factor 6)
- SETD5 (SET domain containing 5)
- MYH7 (myosin heavy chain 7)
- PNPO (pyridoxamine 5'-phosphate oxidase)
- IL6R (interleukin 6 receptor)
- SMC1A (structural maintenance of chromosomes 1A)
- KIF7 (kinesin family member 7)
- ABCB4 (ATP binding cassette subfamily B member 4)
- BSND (barttin CLCNK type accessory subunit beta)
- PEX1 (peroxisomal biogenesis factor 1)
- ZMPSTE24 (zinc metallopeptidase STE24)
- IGHMBP2 (immunoglobulin mu DNA binding protein 2)
- BRAF (B-Raf proto-oncogene, serine/threonine kinase)
- TPRKB (TP53RK binding protein)
- CAT (catalase)
- LMNA (lamin A/C)
- COL1A2 (collagen type I alpha 2 chain)
- SOD2 (superoxide dismutase 2)
- FLI1 (Fli-1 proto-oncogene, ETS transcription factor)
- NDP (norrin cystine knot growth factor NDP)
- PEX10 (peroxisomal biogenesis factor 10)
- IL6 (interleukin 6)
- MTHFR (methylenetetrahydrofolate reductase)
- COL3A1 (collagen type III alpha 1 chain)
- PEX3 (peroxisomal biogenesis factor 3)
- ITGB4 (integrin subunit beta 4)
- MAGED2 (MAGE family member D2)
- BCR (BCR activator of RhoGEF and GTPase)
- TLR2 (toll like receptor 2)
- RAD21 (RAD21 cohesin complex component)
- IL4 (interleukin 4)
- PLEC (plectin)
- RAPSN (receptor associated protein of the synapse)
- PEX13 (peroxisomal biogenesis factor 13)
- ATP8B1 (ATPase phospholipid transporting 8B1)
- SF3B4 (splicing factor 3b subunit 4)
- CLCNKA (chloride voltage-gated channel Ka)
